# Atrophy, Disuse

Organism: Homo sapiens
Source: Harmonizome dataset DisGeNET Gene-Disease Associations
Set type: disease
Association: gene-disease associations curated from genetic association studies
Measurement: genetic association by data aggregation from genome-wide association and other genetic association studies

Genes (15):
- HSPA4 (heat shock protein family A (Hsp70) member 4)
- ATF4 (activating transcription factor 4)
- LIF (LIF interleukin 6 family cytokine)
- PPARGC1A (PPARG coactivator 1 alpha)
- PITX1 (paired like homeodomain 1)
- NOS1 (nitric oxide synthase 1)
- DMD (dystrophin)
- PPARGC1B (PPARG coactivator 1 beta)
- RBM3 (RNA binding motif protein 3)
- HDAC4 (histone deacetylase 4)
- AGTR1 (angiotensin II receptor type 1)
- PHOX2B (paired like homeobox 2B)
- TFAM (transcription factor A, mitochondrial)
- TRIM63 (tripartite motif containing 63)
- FBXO32 (F-box protein 32)

Link: https://www.disgenet.org/browser/0/1/0/C0264122
